microRNA set: Dnajb12
Species: Mus musculus
Database: miEAA, NPInter mature

microRNAs (29):
mmu-miR-132-3p, mmu-miR-139-3p, mmu-miR-149-5p, mmu-miR-181d-5p, mmu-miR-1897-3p, mmu-miR-1970, mmu-miR-20b-3p, mmu-miR-212-3p, mmu-miR-24-1-5p, mmu-miR-302a-3p, mmu-miR-376b-3p, mmu-miR-455-3p, mmu-miR-466d-3p, mmu-miR-466k, mmu-miR-467a-3p, mmu-miR-467b-3p, mmu-miR-467d-3p, mmu-miR-467e-3p, mmu-miR-467f, mmu-miR-5124b, mmu-miR-541-5p, mmu-miR-599, mmu-miR-6361, mmu-miR-6369, mmu-miR-6410,
mmu-miR-6413, mmu-miR-669f-3p, mmu-miR-669m-3p, mmu-miR-876-3p
